# primary interneuron

Organism: Danio rerio
Source: Alliance of Genome Resources curated wild-type expression
Aspect: zebrafish anatomy

Genes expressed here (11):
- nkx2.2b (NK2 homeobox 2b): (Segmentation:14-19 somites, RNA in situ) PMID:18176560
- isl1a (ISL LIM homeobox 1a): (Segmentation:20-25 somites, RNA in situ) PMID:15731351
- tal2 (T-cell acute lymphocytic leukemia 2): (Segmentation:14-19 somites, RNA in situ) PMID:17045256
- isl2a (ISL LIM homeobox 2a): (Pharyngula:Prim-5, RNA in situ) PMID:15731351
- flot1a (flotillin 1a): (Segmentation:14-19 somites, RNA in situ) PMID:15690489
- insm1b (INSM transcriptional repressor 1b): (Pharyngula:Prim-5, RNA in situ) PMID:16487754
- lhx1a (LIM homeobox 1a): (Pharyngula:Prim-5, RNA in situ) PMID:15731351
- traf4a (tnf receptor-associated factor 4a): (Segmentation:26+ somites, RNA in situ) PMID:15749085
- lhx3 (LIM homeobox 3): (Pharyngula:Prim-5, RNA in situ) PMID:16502420
- flot2a (flotillin 2a): (Segmentation:14-19 somites, RNA in situ) PMID:15690489
- neurog1 (neurogenin 1): (Segmentation:14-19 somites, RNA in situ)

Identifier: ZFA:0009245
Parent terms: is a interneuron; is a primary neuron
